metanephric DCT cell differentiation
Sus scrofa, Gene Ontology annotations

The process in which relatively unspecialized cells acquire specialized structural and/or functional features that characterize the distal convoluted tubule cells of the metanephros as it progresses from its formation to the mature state.

Identifier: GO:0072240
Synonyms: metanephric distal convoluted tubule cell differentiation
Parent terms: is a DCT cell differentiation; part of metanephric distal convoluted tubule development
Aspect: biological process
Evidence codes: IEA electronic annotation; ISS sequence or structural similarity

Genes annotated directly (1):
- POU3F3 (POU class 3 homeobox 3): involved in, IEA; ISS
